# ubiquitin ligase inhibitor activity

Organism: Schizosaccharomyces pombe
Source: Gene Ontology annotations
Aspect: molecular function
Evidence codes: EXP inferred from experiment; IDA direct assay

Binds to and stops, prevents or reduces the activity of a ubiquitin ligase.

Genes annotated directly (2):
- mes1 (protein Mes1): enables, IDA PMID:15791259; EXP (happens during meiosis I cell cycle phase; has input mfr1) PMID:21389117; EXP (has input slp1) PMID:21389117
- mad3 (mitotic spindle checkpoint protein Mad3): enables, IDA (happens during mitotic metaphase; has input anaphase-promoting complex; part of mitotic spindle assembly checkpoint signaling) PMID:26882497

Identifier: GO:1990948
Parent terms: is a ubiquitin-protein transferase inhibitor activity
